Organism: Xenopus tropicalis
Source: Gene Ontology annotations
Aspect: biological process
Evidence codes: IBA biological aspect of ancestor; IEA electronic annotation; IMP mutant phenotype; ISS sequence or structural similarity

Genes annotated directly (6):
- adgra2 (adhesion G protein-coupled receptor A2): acts upstream of or within, IEA
- dvl2 (dishevelled segment polarity protein 2): acts upstream of or within, ISS | involved in, IBA
- iqgap1 (IQ motif containing GTPase activating protein 1): acts upstream of or within, IMP PMID:23577172
- lrp5 (LDL receptor related protein 5): acts upstream of or within, IEA
- lrp6 (LDL receptor related protein 6): acts upstream of or within, IEA
- mink1 (misshapen-like kinase 1): involved in, IMP PMID:36572140

Genes annotated directly: acts upstream of or within, IEA | involved in, IBA (5):
bcl9, bcl9l, wnt3, wnt3a, wnt3al

Genes annotated directly: involved in, IBA (44):
ctnnb1, dixdc1, frzb, frzb2, fzd1, fzd10, fzd2, fzd3, fzd4, fzd5, fzd6, fzd8, fzd9, jup, lef1, LOC493495, sfrp1, sfrp2, sfrp4, sfrp5, sfrpx, szl, tcf7, tcf7l1, tcf7l2,
wnt1, wnt10a, wnt10b, wnt11, wnt11b, wnt16, wnt2, wnt2b, wnt4, wnt5a, wnt5b, wnt6, wnt7a, wnt7b, wnt7c, wnt8a, wnt8b, wnt9a, wnt9b

GO term: canonical Wnt signaling pathway
A type of Wnt signaling pathway in which Wnt binding to its receptor on the surface of a target cell results in the by propagation of the molecular signals via beta-catenin, and end with a change in transcription of target genes. In this pathway, the activated receptor signals via downstream effectors that result in the inhibition of beta-catenin phosphorylation, thereby preventing degradation of beta-catenin. Stabilized beta-catenin can then accumulate and travel to the nucleus to trigger changes in transcription of target genes.
Identifier: GO:0060070
Synonyms: canonical Wnt receptor signaling pathway; canonical Wnt-activated signaling pathway; Wnt receptor signaling pathway through beta-catenin; Wnt receptor signaling pathway via beta-catenin; Wnt receptor signalling pathway through beta-catenin
Parent terms: is a Wnt signaling pathway
